PMC10180618-41598 2023 34847 MOESM1 ESM.xlsx-south Africa DM-genes DMPK
Homo sapiens, Enrichr library Rummagene kinases

Study: PMC10180618
Set type: gene sets mined from supplementary tables of open-access papers
Resource: https://rummagene.com/

Genes (618):
ZNG1F, DEFA5, VWA5A, IL5RA, C4B, ESR1, MBD1, PLSCR4, OLFM4, DNM1, CLASP1, AMD1, SLC35B1, NUTM2F, ARVCF, HMG20B, UCK1, LDHD, BAP1, RFTN1, PTBP2, SULT1A3, NUTM2E, KIR2DS4, WDR43,
UBE2G2, TMA16, DDX11, TNFSF13, CNP, UNC50, ALDH6A1, ZCCHC10, CENPE, MRPL47, TCEA2, PCGF6, CCR3, ZSCAN5B, ABHD16A, STAT6, SYK, SLC24A1, SAMD8, SLC35E2A, PHLPP2, TJP2, SCFD1, SULT1A1, NOTCH4,
FOLR2, TBK1, PSMB3, SNF8, CFB, CYLD, OLR1, RITA1, PIP4K2A, RPP40, FBXO16, PNPLA7, LMOD1, PRDM10, KLHDC3, ZNF410, TMEM38B, MUTYH, ZCCHC2, ZNF185, LARP7, PTCH1, ZNF600, SLC2A14, TTN,
DNAJC25, PIAS1, IRAK4, RBBP4, PROS1, RAD17, USF1, STEEP1, NHERF2, IKZF2, SMARCB1, CLN3, ENTPD4, IPCEF1, NFIC, TDRD1, ZEB2, MAP3K6, LAS1L, TOR1AIP1, HLA-DQA2, NR4A1, FADS2, CDK5RAP1, CLCN2,
GDI2, IGF1R, NEO1, ZNF2, DARS2, CWC22, KIR3DL2, FOXP1, LGALS12, MCM3, TUBB3, PRMT5, HSPA8, PMP22, ZBTB17, BET1, TCF7, COCH, ELK4, ITGB4, MECP2, RELA, ADGRE5, GAB3, COQ2,
DHX36, NDUFS1, VPS8, ZNG1A, LDB1, WDR74, ATP2C1, UBXN8, FUT8, BCL11A, ZCCHC14, ADGRE2, RETN, CDH1, FAM193B, MIER3, AHCYL1, CXCL16, RACK1, ANKUB1, LAIR1, CDK5RAP3, ZBTB44, KRT5, MYL6,
ATG13, FAM3B, COLQ, ZNF143, AK3, PCDHGB2, PNPLA6, MTRES1, DIAPH1, PHAF1, CC2D2B, METTL15, TP53BP1, NME2P1, PLAU, L1CAM, BBS1, PDE4B, INPP4A, MELK, C4A, ADGRB1, CD109, NR4A2, CDC40,
ZSCAN5A, NLRP3, SCAMP5, NIF3L1, SERPING1, ERAP1, PLCD1, CDK11A, CSTF3, DHFR2, CD200R1L, CNTNAP3, ASAP1, CBFA2T2, TMEM67, PKN1, WHR1, YIF1B, COL26A1, TMEM176A, SLC37A2, SMN1, ERGIC2, MYOM2, ABCB8,
CCL15, ALOX15B, SPRED2, SELENON, CD79B, KIR3DP1, SHC1, ABHD14B, BANP, HBD, TBL3, CFAP36, RAD51B, PROKR2, PCYT2, RABEPK, CNOT4, ZNG1B, DZANK1, YIPF2, CXCL10, GOLGA7, BRAP, RHCE, LAMA2,
SBK1, ARL13B, SUN1, IFT54, LRRC36, TKT, GNAO1, DDX19B, AOC1, UTP4, MTUS1, ITSN2, TRMU, ERMARD, FOLR3, ZNF493, LAIR2, MYO5A, TCOF1, CD59, SUV39H2, RRAGB, POLL, ABL1, PLPP1,
HTRA3, MFSD1, KIAA0319, LRP6, MYZAP, DBT, EIF3C, TBXA2R, GMPPB, MIDEAS, LMO7, DDX3X, CEP44, KIF2A, NUDT5, RAD51D, JKAMP, CCNQ, ATP6V1H, MED16, YIPF6, LIPC, KIR2DS1, CLIP1, SH3PXD2A,
KHK, CD84, DNAJC25-GNG10, L3MBTL1, ENTPD1, PNPLA1, TULP4, IFT27, YIPF1, PPP1R21, CALM2, ZFP1, NELL2, INTS11, AKR1E2, CD200R1, PHF6, SEC22C, SERPINH1, FBXL19, CCDC88A, SOX6, EIF3CL, ZNF12, PRPF31,
PWWP3A, ZNF562, GAS2L1, KIR2DL5B, KIF13B, MAT2B, KLC3, ADAM11, IGSF9B, MICAL3, ALDOC, SLC35A2, ZNF668, KDM5C, IL4R, NCR1, MID2, FCHSD2, RAPSN, EIF3L, CYP2E1, FBXO3, PES1, RHD, SLC25A24,
BCL7B, DIPK1B, KIR2DP1, COQ8A, DNASE1L3, QKI, NUTM2G, METAP2, YY1AP1, UACA, RAB4B, RGL1, COA8, PTK2, HIPK1, CIRBP, SLC2A3, HLTF, SMN2, ZMYND8, MYL4, RNF17, EIF4A2, KIR2DS3, BORCS5,
CNTNAP3B, KIR2DL4, LUM, PGAM5, KIDINS220, SHPRH, DBN1, C2, MPPED2, ARL6IP1, ABCC4, PPP2R3B, TLR8, LSR, ACAT1, RPL23, RIC3, CCNY, SNX27, TSFM, PGM5, WASHC2A, LMLN, CRB3, TEK,
KIR2DS5, AURKB, WASHC2C, NBEAL1, NOL10, YPEL3, CUX1, TRAPPC4, CNTNAP3C, NEDD1, RNF130, ISY1, SELENOP, ANLN, R3HDM2, WDR27, SUPT5H, SULT1A4, HLA-DQA1, SLC4A2, CACNB3, VPS13B, TM9SF4, MRPL39, ZNF266,
LETM2, PTCD1, PDP1, EHBP1, DDX11L8, KIR3DL1, MAGED2, DAPP1, METTL15P1, SLC7A7, DALRD3, COL6A3, CHST5, GON4L, EXOSC2, UTP15, COLGALT2, SYNGAP1, AIG1, PITPNC1, ZSCAN5DP, NOL4L, MTSS1, C4B_2, DOP1B,
AIMP1, CASP8, ATAT1, SIK3, PRPS1, SIRT6, USP49, MYO18A, CYP21A1P, PDE8A, PITPNM3, ERC1, AGTRAP, ABCF3, WDR1, SLBP, SIDT2, NHS, MPIG6B, EHMT2, CHST6, ZNF691, NLGN4X, MKS1, SYCP2L,
ABCA2, AATF, CLEC4C, PPP1R12A, PUM2, GOLGA2, GPC4, PYGO2, AXL, RAPGEF3, SLC36A1, CDS2, DOCK9, PIWIL2, MMP8, BLTP2, CYRIB, PDXDC1, RANBP2, ZNG1E, YJU2B, HSPA1A, PORCN, IER3, CHODL,
ATG16L1, GNPNAT1, TMEM8B, MEMO1, FANCI, ANGPT4, KRI1, NUTM2A, PDXDC2P, PHB2, CMIP, COA4, USP3, SLC35E2B, DYRK3, ARHGDIA, DDX12P, METTL4, KIR2DL5A, ERLIN1, GFM1, TRPV4, ANGEL2, LRRC1, ZNF561,
RPGRIP1L, KIR2DL2, RRP12, PTPDC1, ANK3, BSCL2, EXOC3L1, AP2M1, HIGD1A, R3HCC1, SMS, SSH2, PATJ, SETD5, XPR1, VIPAS39, ZFP90, KIR3DS1, CYP21A2, CEP152, COQ8B, PPP3CA, POLR2M, CCDC116, NUTM2D,
ALMS1, CTTNBP2, MEIS1, NME2, DHFR, ZSCAN5C, ETV3, MMP28, KIR2DL3, ALAS2, DIDO1, SPECC1, CTRL, MPND, CLASP2, ST3GAL1, ZNF628, GCOM1, TNIK, LGR4, KIR3DL3, PRMT1, SMIM29, HBB, RAD51,
ISY1-RAB43, KCTD7, LENG1, SLC6A19, CDK14, HJURP, PREPL, HSDL2, RO60, NLGN4Y, EPS8L1, MPI, PIK3R1, SULT1A2, COL23A1, KIR2DS2, NME1-NME2, CCL23, ECSIT, KIF23, RHOC, POP4, WWOX, PFKP, MGP,
DPEP3, DTNBP1, MRPL19, CDK11B, PUM1, BRI3BP, ARHGAP8, CLCN6, HMGCL, CCM2, LSS, TBC1D13, ACP2, UPF3B, TMEM25, BORCS8, RIC1, CCDC91, ASPM, CHEK2, IQCE, ACSL5, MMP19, DDX31, RNF24,
MDM2, SWSAP1, SCRIB, NUTM2B, TSEN15, ZNG1C, PLA2G6, IGSF10, MED22, GALNT14, SLC38A5, NIPAL2, RAP1GAP2, SPTAN1, PICALM, DLG4, KIR2DL1, NETO1
